# MP_INCREASED_CIRCULATING_GASTRIN_LEVEL

Organism: Mus musculus
Source: MSigDB 2026.2.Mm, Mammalian Phenotype Ontology

greater concentration in the blood of polypeptide hormones secreted by the pyloric-antral mucous lining of the stomach that induces the secretion of gastric juice by the parietal cells of the gastric glands; they also occur in the central nervous system where they are presumed to be neurotransmitters

Members (8):
Atp4a, Atp4b, Cckbr, Hrh2, Kcne2, Kcnq1, Mcoln1, Sst

Exact source: MP:0004731
